# outer dynein arm

Organism: Xenopus tropicalis
Source: Gene Ontology annotations
Aspect: cellular component
Evidence codes: IBA biological aspect of ancestor; IEA electronic annotation

Outer arm structure present on the outer doublet microtubules of ciliary and flagellar axonemes. Outer dynein arms contain 2-3 heavy chains, two or more intermediate chains and a cluster of 4-8 light chains. Inner and outer dynein arms have different functions in the generation of microtubule-based motility.

Genes annotated directly (3):
- dnai2 (dynein axonemal intermediate chain 2): part of, IBA
- dnai1 (dynein, axonemal, intermediate chain 1): part of, IBA
- dnaaf19 (dynein axonemal assembly factor 19): part of, IEA

Identifier: GO:0036157
Synonyms: outer dynein arm complex
Parent terms: is a axonemal dynein complex
